IKZF1 (IKAROS family zinc finger 1) (part 1 of 8)
Homo sapiens, GTRD 20.06

Method: at least one ChIP-seq meta-cluster of the factor in the promoter, -1000 to +100 bp from the transcription start site

Bound genes (20265):
5S_rRNA, A1BG-AS1, A2M, A2ML1, A4GALT, AAAS, AADACL3, AAGAB, AAK1, AAMDC, AAMP, AANAT, AAR2, AARS1, AARS2, AARSD1, AASDH, AASDHPPT, AASS, AATBC, AATF, ABALON, ABAT, ABCA1, ABCA10,
ABCA13, ABCA15P, ABCA17P, ABCA2, ABCA3, ABCA4, ABCA6, ABCA7, ABCA9, ABCB10, ABCB10P4, ABCB4, ABCB5, ABCB6, ABCB7, ABCB8, ABCB9, ABCC1, ABCC10, ABCC11, ABCC12, ABCC13, ABCC3, ABCC4, ABCC5,
ABCC5-AS1, ABCC9, ABCD1, ABCD2, ABCD3, ABCD4, ABCE1, ABCF2, ABCF3, ABCG1, ABHD10, ABHD11, ABHD12, ABHD13, ABHD14A, ABHD14A-ACY1, ABHD14B, ABHD15, ABHD16A, ABHD17A, ABHD17B, ABHD17C, ABHD18, ABHD2, ABHD3,
ABHD4, ABHD5, ABHD6, ABI1, ABI2, ABI3, ABI3BP, ABITRAM, ABL1, ABL2, ABLIM1, ABLIM2, ABR, ABRACL, ABRAXAS1, ABRAXAS2, ABT1, ABTB2, AC000035.1, AC000403.1, AC001226.1, AC002101.1, AC002310.2, AC002310.4, AC002347.1,
AC002368.1, AC002456.1, AC002470.1, AC002480.1, AC002511.1, AC003035.2, AC003092.1, AC003102.1, AC003666.1, AC003991.1, AC004053.1, AC004148.1, AC004160.1, AC004223.2, AC004241.4, AC004257.1, AC004263.1, AC004470.1, AC004471.1, AC004594.1, AC004702.1, AC004706.1, AC004771.3, AC004771.4, AC004803.1,
AC004817.3, AC004832.4, AC004839.2, AC004895.1, AC004908.2, AC004917.1, AC005005.3, AC005154.4, AC005224.1, AC005229.4, AC005256.1, AC005280.1, AC005288.1, AC005307.1, AC005332.1, AC005332.4, AC005342.1, AC005342.2, AC005355.1, AC005381.1, AC005393.1, AC005394.1, AC005479.2, AC005486.1, AC005520.5,
AC005523.1, AC005537.1, AC005540.1, AC005580.1, AC005606.2, AC005618.1, AC005696.1, AC005703.1, AC005730.3, AC005736.2, AC005740.4, AC005757.1, AC005759.1, AC005785.1, AC005828.3, AC005845.1, AC005899.5, AC005920.1, AC005972.1, AC005972.3, AC006026.3, AC006058.3, AC006111.1, AC006116.9, AC006146.1,
AC006159.1, AC006213.2, AC006238.1, AC006270.1, AC006299.1, AC006357.1, AC006449.2, AC006449.6, AC006450.1, AC006460.1, AC006483.2, AC006487.2, AC006504.7, AC006511.4, AC006538.3, AC006581.1, AC006581.2, AC006960.3, AC006974.1, AC007029.1, AC007036.1, AC007036.3, AC007100.1, AC007220.1, AC007221.1,
AC007250.1, AC007314.1, AC007383.3, AC007384.1, AC007389.5, AC007405.3, AC007463.1, AC007527.1, AC007556.1, AC007601.2, AC007603.1, AC007610.2, AC007637.1, AC007663.4, AC007686.3, AC007728.3, AC007731.3, AC007834.1, AC007879.2, AC007881.2, AC007881.3, AC007923.4, AC007938.1, AC007950.2, AC007953.1,
AC007991.2, AC008050.1, AC008060.4, AC008115.1, AC008149.1, AC008280.3, AC008395.1, AC008406.3, AC008438.2, AC008443.3, AC008443.4, AC008494.3, AC008507.2, AC008522.1, AC008539.1, AC008543.5, AC008572.1, AC008608.2, AC008622.2, AC008635.1, AC008641.1, AC008652.1, AC008655.2, AC008659.1, AC008662.1,
AC008686.1, AC008687.3, AC008700.1, AC008735.2, AC008737.3, AC008738.1, AC008738.2, AC008760.2, AC008764.6, AC008764.7, AC008799.2, AC008808.2, AC008840.1, AC008871.1, AC008875.1, AC008895.1, AC008897.2, AC008897.3, AC008966.2, AC009041.3, AC009053.2, AC009061.1, AC009086.2, AC009093.2, AC009093.4,
AC009093.6, AC009097.4, AC009118.1, AC009118.2, AC009120.4, AC009120.5, AC009126.1, AC009133.2, AC009133.3, AC009133.4, AC009163.7, AC009271.1, AC009292.2, AC009309.1, AC009403.2, AC009486.1, AC009495.3, AC009509.2, AC009511.2, AC009542.1, AC009560.1, AC009570.1, AC009656.1, AC009686.1, AC009720.1,
AC009779.5, AC009812.1, AC009831.1, AC009950.1, AC009951.5, AC009955.3, AC009961.1, AC010105.1, AC010198.1, AC010205.1, AC010271.2, AC010273.2, AC010319.3, AC010319.5, AC010325.2, AC010327.5, AC010328.1, AC010333.3, AC010336.1, AC010422.2, AC010487.3, AC010504.1, AC010542.2, AC010595.1, AC010632.1,
AC010654.1, AC010729.2, AC010735.2, AC010737.1, AC010761.2, AC010761.5, AC010761.6, AC010768.2, AC010834.1, AC010883.1, AC010913.1, AC010980.1, AC010983.1, AC010997.3, AC011005.4, AC011374.1, AC011374.2, AC011445.1, AC011445.2, AC011450.1, AC011455.1, AC011462.3, AC011466.1, AC011466.3, AC011468.5,
AC011491.3, AC011498.1, AC011498.3, AC011498.6, AC011500.3, AC011509.2, AC011511.3, AC011586.1, AC011603.3, AC011632.1, AC011676.1, AC011726.3, AC011731.1, AC011747.2, AC011773.1, AC011815.1, AC011815.2, AC011825.2, AC011840.3, AC011995.1, AC012055.1, AC012065.1, AC012150.1, AC012157.2, AC012181.1,
AC012181.2, AC012213.4, AC012306.2, AC012309.2, AC012313.7, AC012358.3, AC012366.1, AC012368.1, AC012435.3, AC012456.2, AC012508.2, AC012511.1, AC012560.1, AC012615.1, AC012615.4, AC012615.5, AC012640.3, AC012645.2, AC013356.2, AC013436.1, AC013451.2, AC013472.2, AC013549.3, AC013549.4, AC013553.3,
AC013565.3, AC013726.1, AC013762.1, AC015631.1, AC015712.1, AC015712.4, AC015712.7, AC015795.1, AC015802.4, AC015813.1, AC015818.2, AC015819.1, AC015819.2, AC015849.2, AC015853.1, AC015911.2, AC015912.3, AC015936.2, AC016027.1, AC016168.1, AC016257.1, AC016383.1, AC016405.2, AC016700.3, AC016738.1,
AC016745.2, AC016773.1, AC016831.1, AC016876.3, AC016877.3, AC016999.1, AC017002.1, AC017015.2, AC017083.1, AC017100.1, AC017104.1, AC017104.3, AC018450.1, AC018511.1, AC018511.2, AC018521.3, AC018521.7, AC018635.2, AC018645.3, AC018653.3, AC018730.1, AC018761.2, AC018761.3, AC018904.2, AC018926.2,
AC019118.2, AC019131.1, AC019193.2, AC019197.1, AC019211.1, AC019254.1, AC019254.2, AC019349.1, AC020551.1, AC020558.1, AC020558.2, AC020612.3, AC020656.1, AC020659.2, AC020765.2, AC020900.1, AC020910.5, AC020922.4, AC020934.2, AC020978.4, AC020978.5, AC021016.3, AC021188.1, AC021242.3, AC021422.1,
AC021483.1, AC021534.1, AC021549.1, AC021594.2, AC021678.2, AC022034.4, AC022098.2, AC022098.4, AC022146.2, AC022154.1, AC022182.1, AC022182.2, AC022201.2, AC022364.1, AC022509.3, AC022509.4, AC022706.1, AC022726.2, AC022762.2, AC022778.1, AC022784.3, AC022784.6, AC022903.1, AC022916.1, AC022973.4,
AC023034.2, AC023137.1, AC023347.1, AC023389.1, AC023403.1, AC023509.3, AC023790.2, AC023794.5, AC023830.3, AC023906.2, AC023906.3, AC024267.3, AC024267.6, AC024270.3, AC024475.1, AC024909.1, AC025031.4, AC025154.1, AC025165.5, AC025259.1, AC025262.1, AC025280.2, AC025284.1, AC025370.1, AC025437.1,
AC025437.4, AC025437.5, AC025442.1, AC025465.4, AC025539.1, AC025580.3, AC025754.1, AC025766.1, AC025822.2, AC025857.2, AC025887.1, AC026191.1, AC026316.3, AC026333.3, AC026355.3, AC026369.2, AC026458.2, AC026471.1, AC026471.4, AC026691.1, AC026726.1, AC026770.1, AC027307.1, AC027644.3, AC027682.6,
AC027763.2, AC027801.1, AC027801.3, AC034102.3, AC034102.6, AC034154.1, AC034213.1, AC034223.1, AC034238.2, AC036214.2, AC036222.1, AC037487.2, AC040914.1, AC048341.2, AC048382.1, AC048383.1, AC051619.4, AC051619.6, AC051619.7, AC051619.8, AC053503.5, AC058791.1, AC062004.1, AC063926.1, AC064801.1,
AC064805.1, AC064807.3, AC064836.3, AC066595.1, AC067750.1, AC067751.1, AC067817.1, AC067852.3, AC067930.1, AC067930.3, AC068025.1, AC068189.1, AC068196.1, AC068205.1, AC068205.2, AC068389.2, AC068473.5, AC068491.3, AC068580.1, AC068675.1, AC068724.1, AC068790.6, AC068831.6, AC068898.1, AC068898.2,
AC069148.1, AC069185.1, AC069209.1, AC069213.1, AC069234.4, AC069366.2, AC069503.1, AC073283.2, AC073288.1, AC073316.1, AC073333.1, AC073389.1, AC073508.3, AC073517.1, AC073575.2, AC073651.1, AC073657.1, AC073842.1, AC073842.2, AC073896.4, AC073957.1, AC073957.2, AC074029.3, AC074032.1, AC074044.1,
AC074050.2, AC074135.1, AC074212.1, AC074286.1, AC074327.1, AC076968.1, AC078777.1, AC078802.1, AC078846.1, AC078909.1, AC078929.1, AC079148.1, AC079171.1, AC079174.1, AC079305.1, AC079305.3, AC079313.2, AC079336.1, AC079352.1, AC079447.1, AC079610.1, AC079684.1, AC079760.1, AC079801.1, AC079834.2,
AC079910.1, AC080013.5, AC080038.2, AC080075.1, AC080078.1, AC083801.2, AC083843.2, AC083880.1, AC083900.1, AC084018.2, AC084024.3, AC084082.1, AC084125.1, AC084125.3, AC084211.1, AC084291.1, AC084781.1, AC084782.1, AC084809.1, AC084864.1, AC084876.1, AC084879.2, AC087164.1, AC087190.2, AC087239.1,
AC087276.2, AC087280.2, AC087289.2, AC087289.5, AC087362.2, AC087392.5, AC087477.5, AC087481.3, AC087500.2, AC087521.3, AC087623.2, AC087623.3, AC087627.1, AC087741.1, AC087752.3, AC090115.1, AC090116.1, AC090150.2, AC090164.2, AC090164.3, AC090193.1, AC090227.3, AC090340.1, AC090377.1, AC090409.1,
AC090409.2, AC090506.1, AC090527.3, AC090559.2, AC090572.3, AC090587.2, AC090607.5, AC090617.1, AC090630.1, AC090844.2, AC090970.2, AC091045.1, AC091062.1, AC091096.1, AC091132.2, AC091133.3, AC091212.1, AC091271.1, AC091493.1, AC091564.2, AC091564.6, AC091730.1, AC091965.1, AC092067.1, AC092068.1,
AC092069.1, AC092120.1, AC092127.1, AC092171.4, AC092279.1, AC092295.1, AC092336.1, AC092354.1, AC092422.1, AC092574.2, AC092674.1, AC092687.2, AC092720.1, AC092746.1, AC092802.3, AC092903.2, AC092920.1, AC092944.1, AC092979.1, AC093010.2, AC093072.1, AC093152.1, AC093248.1, AC093249.2, AC093423.2,
AC093424.1, AC093484.2, AC093503.2, AC093512.1, AC093523.1, AC093591.2, AC093677.2, AC093725.1, AC093734.1, AC093752.2, AC093766.1, AC093904.1, AC093915.1, AC093916.1, AC095057.2, AC096536.2, AC096649.1, AC096745.2, AC096759.2, AC096920.1, AC097358.2, AC097372.1, AC097468.3, AC097532.2, AC097639.1,
AC097641.2, AC097713.1, AC098479.1, AC098614.1, AC098850.2, AC098934.4, AC099343.2, AC099508.1, AC099524.1, AC099541.1, AC099552.3, AC099681.3, AC099786.1, AC099811.5, AC100778.1, AC100778.3, AC100791.1, AC100791.2, AC100791.3, AC100793.2, AC100830.2, AC100835.1, AC100861.2, AC100871.2, AC103591.3,
AC103702.1, AC103724.3, AC103808.3, AC103925.1, AC103952.1, AC104036.1, AC104071.1, AC104116.1, AC104123.1, AC104129.1, AC104389.5, AC104506.1, AC104521.1, AC104534.1, AC104564.4, AC104662.2, AC104667.1, AC104695.4, AC104758.5, AC104785.1, AC104794.2, AC104984.1, AC104985.2, AC105020.1, AC105020.6,
AC105105.1, AC105137.2, AC105206.1, AC105227.1, AC105265.4, AC105935.1, AC106028.2, AC106028.5, AC106706.1, AC106732.1, AC106739.1, AC106820.3, AC106820.4, AC106874.1, AC107074.1, AC107294.1, AC107375.1, AC107892.1, AC107926.1, AC107993.1, AC108025.1, AC108058.1, AC108134.2, AC108134.3, AC108136.1,
AC108463.2, AC108488.1, AC108673.2, AC108693.2, AC108752.1, AC108868.2, AC109322.1, AC109464.1, AC109597.2, AC110011.1, AC110285.5, AC110285.6, AC110769.1, AC110769.2, AC111170.1, AC111170.2, AC111194.1, AC112219.1, AC112219.2, AC112236.2, AC112484.1, AC112496.1, AC112693.3, AC112721.2, AC112907.1,
AC113133.1, AC113146.1, AC113189.1, AC113331.1, AC113391.2, AC113418.1, AC114488.3, AC114489.1, AC114730.1, AC114776.1, AC114803.1, AC114956.1, AC114956.3, AC115618.1, AC116021.1, AC116025.2, AC116036.2, AC116351.2, AC116366.1, AC117394.2, AC117498.1, AC118344.1, AC118345.1, AC118553.1, AC118754.2,
AC118755.1, AC118755.2, AC119396.1, AC119677.1, AC120024.1, AC121338.1, AC121338.2, AC121761.2, AC122688.2, AC123595.1, AC123595.2, AC123912.2, AC124254.2, AC124276.1, AC124283.1, AC124290.2, AC124319.2, AC124784.1, AC124944.1, AC125494.1, AC125494.3, AC125603.1, AC125603.3, AC125603.4, AC125613.1,
AC126175.2, AC126696.1, AC126768.1, AC126768.2, AC127002.2, AC127024.2, AC127029.2, AC127459.1, AC127496.3, AC127496.4, AC127496.5, AC128687.2, AC128709.1, AC128709.3, AC129492.2, AC130456.4, AC131009.2, AC131159.1, AC131212.1, AC131235.3, AC131971.1, AC132872.1, AC132872.2, AC133539.1, AC133550.2,
AC133550.3, AC134312.6, AC134349.1, AC134682.1, AC134775.1, AC135012.1, AC135012.2, AC135048.3, AC135050.1, AC135050.5, AC135166.1, AC135178.2, AC135178.4, AC135178.6, AC135279.4, AC135371.1, AC135782.2, AC135782.3, AC136431.1, AC136475.2, AC136475.5, AC136475.7, AC136475.8, AC137579.1, AC137590.2,
AC137630.3, AC137932.3, AC137936.1, AC138057.1, AC138123.1, AC138207.4, AC138393.3, AC138932.5, AC139100.1, AC139100.2, AC139149.1, AC139493.2, AC139530.1, AC139718.2, AC139887.1, AC139887.4, AC140118.1, AC140658.2, AC140725.1, AC142472.1, AC144450.1, AC144836.1, AC145124.1, AC145207.2, AC145207.7,
AC145285.3, AC145285.6, AC147651.3, AC211433.2, AC211476.2, AC233280.1, AC233701.1, AC233702.7, AC233992.1, AC233992.3, AC239799.1, AC239800.2, AC241644.3, AC242426.2, AC242426.3, AC242842.1, AC243312.1, AC243547.2, AC243571.2, AC243585.1, AC243585.2, AC243829.1, AC243830.2, AC243960.1, AC243960.3,
AC243965.2, AC244034.2, AC244197.2, AC244453.2, AC245014.1, AC245014.3, AC245052.1, AC245297.2, AC245452.5, AC245748.3, AC246785.3, AC246787.2, AC254633.1, ACAA1, ACAA2, ACAA2P1, ACACA, ACACB, ACAD10, ACAD11, ACAD8, ACAD9, ACADM, ACADSB, ACADVL,
ACAP1, ACAP2, ACAP3, ACAT1, ACAT2, ACBD3, ACBD4, ACBD5, ACBD7, ACCS, ACD, ACE, ACER2, ACHE, ACIN1, ACKR1, ACKR2, ACKR3, ACLY, ACO1, ACO2, ACOD1, ACOT13, ACOT4, ACOT7,
ACOT9, ACOX1, ACOX3, ACOXL, ACP1, ACP2, ACP5, ACP6, ACP7, ACRBP, ACRV1, ACSBG1, ACSBG2, ACSF2, ACSF3, ACSL1, ACSL3, ACSL4, ACSL5, ACSL6, ACSM1, ACSM3, ACSM4, ACSS1, ACSS2,
ACTA2, ACTB, ACTE1P, ACTG1, ACTG1P25, ACTL6A, ACTMAP, ACTN1, ACTN1-DT, ACTN2, ACTN3, ACTN4, ACTR10, ACTR1A, ACTR1B, ACTR2, ACTR3, ACTR3-AS1, ACTR3B, ACTR3C, ACTR6, ACTR8, ACTRT3, ACVR1, ACVR1B,
ACVR1C, ACVR2A, ACVR2B, ACVR2B-AS1, ACVRL1, ACY1, ACY3, ACYP1, ACYP2, AD000671.3, ADA, ADA2, ADAD1, ADAD2-AS1, ADAM10, ADAM11, ADAM15, ADAM17, ADAM18, ADAM19, ADAM22, ADAM28, ADAM29, ADAM30, ADAM33,
ADAM8, ADAM9, ADAMTS1, ADAMTS12, ADAMTS13, ADAMTS14, ADAMTS15, ADAMTS17, ADAMTS18, ADAMTS3, ADAMTS4, ADAMTS6, ADAMTS7P4, ADAMTSL2, ADAMTSL4, ADAMTSL5, ADAP1, ADAP2, ADAR, ADARB1, ADARB2, ADARB2-AS1, ADAT1, ADAT2, ADAT3,
ADCK1, ADCK2, ADCK5, ADCY3, ADCY4, ADCY5, ADCY6, ADCY6-DT, ADCY7, ADCY9, ADCYAP1R1, ADD1, ADD2, ADD3, ADD3-AS1, ADGRA1, ADGRA2, ADGRA3, ADGRB2, ADGRB3, ADGRD1, ADGRE1, ADGRE2, ADGRE3, ADGRE5,
ADGRF1, ADGRF3, ADGRF5P1, ADGRG1, ADGRG3, ADGRG5, ADGRG7, ADGRL1, ADGRL1-AS1, ADGRV1, ADH5, ADHFE1, ADI1, ADIPOR1, ADIPOR2, ADISSP, ADK, ADM, ADNP, ADNP-AS1, ADNP2, ADO, ADORA1, ADORA2A, ADORA2B,
ADORA3, ADPGK, ADPGK-AS1, ADPRHL1, ADPRM, ADPRS, ADRA1D, ADRA2B, ADRB1, ADRM1, ADSL, ADSS1, ADSS2, ADTRP, AEBP1, AEBP2, AEN, AF001548.1, AF096876.1, AF111167.1, AF111169.2, AF111169.3, AF127936.1, AF129075.2, AF129408.1,
AF131216.4, AF213884.3, AF230666.1, AFAP1-AS1, AFAP1L2, AFDN, AFF1, AFF3, AFF4, AFF4-DT, AFG1L, AFG2A, AFG2B, AFG3L1P, AFG3L2, AFMID, AFTPH, AGA, AGA-DT, AGAP1, AGAP1-IT1, AGAP2, AGAP3, AGAP4, AGBL2,
AGBL3, AGBL4-AS1, AGBL5, AGBL5-AS1, AGER, AGFG1, AGFG2, AGGF1, AGK, AGK-DT, AGL, AGO1, AGO2, AGO3, AGPAT1, AGPAT2, AGPAT3, AGPAT4, AGPAT4-IT1, AGPS, AGPS-DT, AGRN, AGRP, AGT, AGTPBP1,
AGTRAP, AHCTF1, AHCY, AHCYL1, AHCYL2, AHDC1, AHI1, AHI1-DT, AHNAK, AHR, AHRR, AHSA1, AHSA2P, AHSP, AIDA, AIF1, AIFM1, AIG1, AIM2, AIMP1, AIMP2, AIP, AIRIM, AJ003147.1, AJ009632.2,
AJ011931.1, AJUBA, AK1, AK2, AK3, AK4, AK5, AK6, AK7, AK9, AKAP1, AKAP1-DT, AKAP10, AKAP11, AKAP12, AKAP13, AKAP17A, AKAP2, AKAP3, AKAP5, AKAP6, AKAP7, AKAP8, AKAP8L, AKAP9,
AKIP1, AKIRIN1, AKIRIN2, AKNA, AKNAD1, AKR1A1, AKR1B1, AKR1B15, AKR1C1, AKR1C3, AKR1D1, AKT1S1, AKT2, AKT3, AKTIP, AL008635.1, AL008718.2, AL008721.2, AL008729.2, AL009181.1, AL020994.1, AL020996.1, AL020997.2, AL021707.8, AL021878.2,
AL022067.1, AL022157.1, AL022313.2, AL022323.3, AL022323.4, AL022324.3, AL022328.3, AL022724.2, AL023806.1, AL023806.2, AL023881.1, AL024474.2, AL031056.1, AL031123.2, AL031280.1, AL031432.3, AL031600.2, AL031600.3, AL031665.2, AL031733.2, AL031848.1, AL031848.2, AL033384.1, AL033504.1, AL033528.2,
AL034374.1, AL034397.2, AL034428.1, AL034548.1, AL034550.1, AL049597.2, AL049612.1, AL049796.1, AL049840.3, AL049840.5, AL050343.2, AL050344.1, AL050403.2, AL078612.1, AL080276.2, AL096677.2, AL096828.3, AL109614.1, AL109741.3, AL109811.4, AL109945.1, AL109976.1, AL117332.1, AL117335.1, AL118558.3,
AL121672.1, AL121672.3, AL121761.1, AL121829.2, AL121845.4, AL121890.3, AL121890.5, AL121904.1, AL121906.1, AL121917.2, AL121929.2, AL121944.1, AL121985.1, AL121989.1, AL121992.2, AL122017.1, AL122023.1, AL132711.1, AL132712.1, AL132801.1, AL132857.1, AL133215.1, AL133240.1, AL133343.1, AL133346.1,
AL133396.2, AL133410.2, AL133445.2, AL133520.1, AL133551.1, AL135818.1, AL135818.2, AL135923.1, AL135999.3, AL136038.2, AL136115.1, AL136131.2, AL136146.2, AL136172.1, AL136181.1, AL136301.1, AL136309.4, AL136361.1, AL136368.1, AL136369.2, AL136418.1, AL136982.2, AL137009.1, AL137026.1, AL137060.3,
AL137071.1, AL137224.1, AL137779.1, AL137796.1, AL137802.2, AL137856.1, AL138760.1, AL138767.1, AL138808.1, AL138812.1, AL138831.1, AL138831.2, AL138885.2, AL138895.1, AL138899.1, AL138900.2, AL138966.2, AL138995.1, AL139035.1, AL139099.2, AL139099.4, AL139246.4, AL139246.5, AL139286.2, AL139288.1,
AL139384.2, AL139412.1, AL139420.2, AL157400.5, AL157700.1, AL157813.1, AL157888.1, AL157904.1, AL158071.4, AL158151.3, AL158152.2, AL158207.2, AL158211.2, AL158211.3, AL158211.4, AL158801.3, AL158817.1, AL158832.1, AL158835.2, AL160004.1, AL160006.1, AL160291.1, AL160313.1, AL160408.2, AL160408.3,
AL161421.1, AL161640.1, AL161668.1, AL161729.1, AL161729.2, AL161747.2, AL161756.1, AL161772.1, AL161785.3, AL161891.1, AL161896.1, AL161909.2, AL161937.1, AL162171.1, AL162231.2, AL162258.2, AL162311.3, AL162391.1, AL162412.1, AL162424.1, AL162591.2, AL162595.2, AL162724.1, AL162741.1, AL163953.1,
AL352984.1, AL353622.2, AL353708.1, AL353708.3, AL353743.2, AL353747.2, AL353771.1, AL353801.3, AL353803.4, AL353803.5, AL354707.1, AL354892.1, AL354919.2, AL355001.2, AL355075.3, AL355075.4, AL355076.2, AL355297.2, AL355297.3, AL355300.1, AL355336.1, AL355472.2, AL355483.1, AL355803.1, AL355870.1,
AL356017.1, AL356019.1, AL356055.1, AL356310.1, AL356441.1, AL356488.2, AL356740.3, AL356756.1, AL356859.1, AL356966.1, AL357033.3, AL357054.4, AL357078.1, AL357127.1, AL357140.2, AL357314.1, AL357558.1, AL357673.2, AL358115.1, AL358472.3, AL358472.4, AL358613.2, AL358781.1, AL358790.1, AL358933.1,
AL359081.1, AL359182.1, AL359237.1, AL359258.2, AL359317.1, AL359378.1, AL359636.1, AL359649.1, AL359710.1, AL359711.2, AL359878.1, AL359922.2, AL359979.1, AL360182.2, AL360267.1, AL365181.1, AL365181.3, AL365295.1, AL365330.1, AL365436.2, AL390066.1, AL390816.1, AL391069.3, AL391095.1, AL391262.1,
AL391422.2, AL391704.1, AL391863.2, AL392046.1, AL392083.1, AL392086.1, AL392089.1, AL392172.1, AL442128.2, AL442638.1, AL445237.1, AL445248.1, AL445490.1, AL445645.1, AL445647.1, AL445685.1, AL445933.2, AL449266.1, AL449423.1, AL450003.1, AL450267.1, AL450344.3, AL450468.1, AL450468.2, AL450469.1,
AL450992.1, AL451042.1, AL451069.2, AL451085.1, AL451137.2, AL512274.1, AL512288.1, AL512306.3, AL512380.2, AL512408.1, AL512506.1, AL512598.1, AL512604.3, AL512625.2, AL512652.1, AL512770.1, AL513122.2, AL513211.1, AL513314.1, AL513320.1, AL583722.1, AL583722.2, AL583722.3, AL583805.2, AL589642.2,
AL590133.1, AL590385.1, AL590408.1, AL590705.1, AL591030.1, AL591441.2, AL591845.1, AL591848.3, AL591926.5, AL592071.1, AL592164.1, AL592166.1, AL592430.2, AL592431.2, AL596087.3, AL596094.1, AL596188.1, AL596247.1, AL603832.1, AL603839.2, AL606970.2, AL627171.1, AL627230.5, AL645608.1, AL645608.4,
AL645608.7, AL645939.4, AL645941.1, AL662844.3, AL662844.4, AL662884.1, AL663074.1, AL669970.2, AL672277.1, AL683813.1, AL683887.1, AL691432.2, AL731577.1, AL731577.2, AL732292.2, AL928596.1, AL928654.2, ALAD, ALAS1, ALCAM, ALDH16A1, ALDH18A1, ALDH1A1, ALDH1A2, ALDH1A3-AS1,
ALDH1B1, ALDH1L1, ALDH1L2, ALDH3A1, ALDH3A2, ALDH3B1, ALDH3B2, ALDH5A1, ALDH6A1, ALDH7A1, ALDH9A1, ALDOA, ALDOC, ALG1, ALG10, ALG10B, ALG11, ALG13, ALG14, ALG1L10P, ALG1L2, ALG1L5P, ALG1L8P, ALG1L9P, ALG2,
ALG3, ALG5, ALG6, ALG8, ALG9, ALK, ALKAL2, ALKBH1, ALKBH2, ALKBH3, ALKBH3-AS1, ALKBH4, ALKBH5, ALKBH6, ALKBH7, ALKBH8, ALLC, ALMS1P1, ALOX12B, ALOX12P2, ALOX5, ALOX5AP, ALOXE3, ALPK1, ALPK2,
ALPL, ALS2, ALS2CL, ALYREF, AMACR, AMANZI, AMBRA1, AMD1, AMDHD1, AMDHD2, AMER1, AMFR, AMH, AMHR2, AMIGO1, AMIGO2, AMMECR1, AMMECR1L, AMN, AMN1, AMN1-AS1, AMOT, AMOTL1, AMOTL2, AMPD1,
AMPD2, AMPD3, AMPH, AMZ1, AMZ2, AMZ2P1, ANAPC1, ANAPC10, ANAPC11, ANAPC13, ANAPC15, ANAPC16, ANAPC2, ANAPC4, ANAPC5, ANAPC7, ANG, ANGEL1, ANGEL2, ANGPT2, ANGPTL2, ANGPTL4, ANGPTL6, ANGPTL8, ANK1,
ANK2, ANK3, ANKAR, ANKDD1A, ANKDD1B, ANKFN1, ANKFY1, ANKHD1, ANKHD1-DT, ANKHD1-EIF4EBP3, ANKIB1, ANKLE2, ANKMY1, ANKMY2, ANKRA2, ANKRD10, ANKRD11, ANKRD11-AS2, ANKRD12, ANKRD13A, ANKRD13B, ANKRD13C, ANKRD13C-DT, ANKRD13D, ANKRD16,
ANKRD17, ANKRD17-DT, ANKRD19P, ANKRD2, ANKRD20A11P, ANKRD20A3P, ANKRD20A5P, ANKRD24, ANKRD26, ANKRD26P3, ANKRD27, ANKRD28, ANKRD29, ANKRD30B, ANKRD33B, ANKRD33BP1, ANKRD34A, ANKRD36, ANKRD36B, ANKRD36C, ANKRD37, ANKRD40, ANKRD42, ANKRD42-DT, ANKRD44,
ANKRD46, ANKRD49, ANKRD50, ANKRD52, ANKRD53, ANKRD54, ANKRD55-AS1, ANKRD6, ANKRD65, ANKRD7, ANKRD9, ANKS1A, ANKS1B, ANKS3, ANKS6, ANKUB1, ANKZF1, ANLN, ANO1, ANO10, ANO2, ANO6, ANO8, ANO9, ANP32A,
ANP32B, ANP32E, ANPEP, ANTKMT, ANTXR1, ANTXR2, ANXA11, ANXA2, ANXA2R, ANXA2R-AS1, ANXA3, ANXA4, ANXA5, ANXA6, ANXA7, ANXA9, AOAH, AOC1, AOC3, AOPEP, AOX1, AOX2P, AP000282.1, AP000345.2, AP000347.2,
AP000350.5, AP000355.1, AP000439.3, AP000472.1, AP000474.1, AP000640.1, AP000692.2, AP000757.2, AP000769.2, AP000777.1, AP000777.2, AP000781.1, AP000821.1, AP000842.1, AP000892.1, AP000894.4, AP000911.1, AP000915.2, AP000936.1, AP000944.1, AP001011.1, AP001025.1, AP001046.1, AP001062.2, AP001099.1,
AP001107.2, AP001107.3, AP001107.5, AP001109.1, AP001157.1, AP001178.1, AP001180.2, AP001189.4, AP001189.5, AP001267.1, AP001267.2, AP001267.4, AP001269.4, AP001330.4, AP001363.2, AP001372.1, AP001412.1, AP001432.1, AP001437.1, AP001442.1, AP001453.1, AP001453.2, AP001469.3, AP001496.1, AP001619.1,
AP001625.2, AP001972.2, AP001972.4, AP002336.2, AP002358.1, AP002433.1, AP002770.1, AP002856.3, AP003027.1, AP003068.1, AP003071.1, AP003086.1, AP003119.1, AP003119.3, AP003174.1, AP003306.2, AP003354.2, AP003385.3, AP003419.3, AP003469.3, AP003472.2, AP003498.1, AP003501.1, AP003555.1, AP003680.1,
AP003717.1, AP003774.1, AP004609.1, AP005131.7, AP005137.2, AP005202.1, AP005264.1, AP005264.4, AP005273.1, AP005329.3, AP005432.1, AP005432.2, AP005482.2, AP005899.1, AP006287.2, AP006547.1, AP006621.1, AP007216.2, AP1AR, AP1B1, AP1G1, AP1G2, AP1M1, AP1S1, AP1S2,
AP1S3, AP2A1, AP2A2, AP2B1, AP2M1, AP2S1, AP3B1, AP3B2, AP3D1, AP3M1, AP3M2, AP3S1, AP3S2, AP4B1, AP4E1, AP4M1, AP4S1, AP5M1, AP5S1, AP5Z1, APAF1, APBA1, APBA2, APBA3, APBB1,
APBB1IP, APBB2, APBB3, APC, APC2, APCDD1, APEH, APELA, APEX1, APEX2, APH1A, APH1B, API5, APIP, APLF, APLN, APLNR, APLP1, APLP2, APMAP, APOA4, APOBEC3A, APOBEC3B, APOBEC3C, APOBEC3D,
APOBEC3F, APOBEC3G, APOBEC3H, APOBEC4, APOBR, APOC1, APOD, APOE, APOL1, APOL2, APOL3, APOL4, APOL6, APOLD1, APOM, APOO, APOOL, APP, APP-DT, APPBP2, APPL1, APPL2, APRT, APTR, APTX,
AQP1, AQP10, AQP4-AS1, AQP6, AQP7, AQR, AR, ARAP1, ARAP2, ARAP2-AS1, ARAP3, ARB2A, ARC, AREL1, ARF1, ARF3, ARF4, ARF5, ARF6, ARFGAP1, ARFGAP2, ARFGAP3, ARFGEF1, ARFGEF1-DT, ARFGEF2,
ARFIP1, ARFIP2, ARFRP1, ARGLU1, ARHGAP1, ARHGAP10, ARHGAP11A, ARHGAP11B-DT, ARHGAP12, ARHGAP15, ARHGAP18, ARHGAP21, ARHGAP22, ARHGAP23, ARHGAP24, ARHGAP25, ARHGAP26, ARHGAP26-AS1, ARHGAP27, ARHGAP27P1-BPTFP1-KPNA2P3, ARHGAP28, ARHGAP29, ARHGAP30, ARHGAP31, ARHGAP31-AS1,
ARHGAP32, ARHGAP35, ARHGAP4, ARHGAP40, ARHGAP42, ARHGAP42-AS1, ARHGAP44, ARHGAP45, ARHGAP5, ARHGAP6, ARHGAP9, ARHGDIA, ARHGDIB, ARHGEF1, ARHGEF10, ARHGEF10L, ARHGEF11, ARHGEF12, ARHGEF15, ARHGEF16, ARHGEF17, ARHGEF18, ARHGEF19, ARHGEF2, ARHGEF2-AS2,
ARHGEF25, ARHGEF26, ARHGEF26-AS1, ARHGEF3, ARHGEF33, ARHGEF37, ARHGEF39, ARHGEF40, ARHGEF6, ARHGEF7, ARHGEF9, ARID1A, ARID1B, ARID2, ARID3A, ARID3B, ARID4A, ARID4B, ARID5A, ARIH1, ARIH2, ARIH2OS, ARK2C, ARK2N, ARL1,
ARL11, ARL13B, ARL14EP, ARL15, ARL16, ARL2, ARL2-SNX15, ARL2BP, ARL2BPP10, ARL3, ARL4A, ARL5A, ARL5AP3, ARL5B, ARL5C, ARL6, ARL6IP1, ARL6IP4, ARL6IP5, ARL6IP6, ARL8A, ARL8B, ARMC1, ARMC10, ARMC12,
ARMC2, ARMC5, ARMC6, ARMC7, ARMC8, ARMC9, ARMCX3, ARMCX4, ARMCX5, ARMCX5-GPRASP2, ARMH1, ARMH3, ARMH4, ARNT, ARNT2, ARPC1A, ARPC1B, ARPC2, ARPC3, ARPC5, ARPC5L, ARPP19, ARPP21, ARPP21-AS1, ARRB1,
ARRB2, ARRDC1, ARRDC1-AS1, ARRDC2, ARRDC3, ARRDC3-AS1, ARRDC4, ARSA, ARSB, ARSD, ARSG, ARSI, ARSJ, ARSK, ARSL, ART3, ART4, ART5, ARTN, ARV1, ARVCF, ASAH1, ASAH2B, ASAP1, ASAP2
